Organism: Homo sapiens
Source: ChEA3 tissue library, liver
Content: genes co-expressed with the factor in samples of this tissue

Co-expressed genes (300):
ZNF10, SLC25A27, SRSF11, CLK4, CCNT2, DCUN1D4, GCFC2, FYB2, MTERF2, ERCC5, PJVK, PNISR, PFKFB1, DEPDC7, ZNF700, GSDMB, SCML1, GOLGA8J, FAM76B, ENOSF1, REV1, FANCL, TAPT1, TRPV1, ATF7IP2,
USPL1, CENATAC, SLC6A16, ZMAT1, IMPA1, TENM1, LPAL2, GEN1, TUBE1, BDH2, ABCG5, TRMT13, ABCA9, ABCA10, TNRC6A, VXN, AMY2B, CLK1, CYP3A5, CRYGS, ZNF224, N4BP2L1, RBM6, SHLD2P1, CEPT1,
TDRD6, TIA1, EP400P1, ADHFE1, N4BP2L2, ABCA8, LARP1B, PAN2, WDR59, GRB14, ZKSCAN1, NADK2, MST1P2, GTF2IRD2B, RP5-966M1.6, THOC1, ERMARD, GOLGA8N, GYS2, KLKB1, GRAMD1C, ABHD18, PHF10, ZNF385B, MICU3,
ABCA5, MSANTD2, CCDC150, NHLRC3, CYP4F3, AKR1C6P, PUS10, RNF146, LUC7L3, CEP43, RGPD6, TMX3, TTC14, PALMD, FMO3, SEC31B, PDE8A, LRRC39, PROZ, CREBZF, PNN, PCMTD2, ZNF788P, COBLL1, PAXBP1,
CEP95, NAT1, MON2, PAH, SREK1, ACSM2A, RRN3P1, UBAP1L, KRIT1, PHAF1, CYP4V2, NIT2, NPHP3, MYO1B, ASPA, NUDT13, ATL2, CBR4, MST1L, ZNF577, RBM25, ZNF84, C3P1, SMC6, ACADL,
FMO4, MTARC2, ECHDC2, AFM, RGN, ST3GAL6, RWDD3, GPBP1L1, CYP2C9, MTND4P20, GCKR, LIG4, SH3D19, IKZF5, SEPSECS, CEP57, FNBP4, HMGB3P10, TRMT11, HNMT, MPDZ, ZNF326, ELP2, CYP2C8, MIA2,
AVIL, BIVM, MFSD8, SIRT5, ZNF181, ABCD3, ACOT12, SLC13A5, ZNF44, ZNF684, GAS2, RBBP6, F11, ZRANB2, SFXN1, BCO2, CSAD, ZMYM6, PON1, HDAC6, SLC25A13, ARK2C, EPB41L5, ZFP1, YTHDC2,
ADH6, UFL1, MTND5P1, MMUT, ECM2, PBLD, RUFY3, PI4K2B, C6, ZNF266, LUC7L, PUM2, GOLGA6L4, SRSF4, AADAT, EPB41L4B, RP11-545J16.1, KMO, SMAD4, TRIM66, MALT1, CDNF, CRLS1, NAPEPLD, ZCCHC8,
GOLGA6A, GCGR, RALGPS2, SLC17A1, HSD17B4, MARCHF7, ADH5, TTLL2, CHRD, GOLGA8S, DNAJC25, BDH1, FOLH1B, RANBP3L, SUPT7L, CLPX, A1CF, SS18L1, CYP2A6, C8B, LARP4, CCDC17, ORC2, C9orf72, AHSA2P,
AGBL2, RIDA, FAM8A1, ENPEP, MTTP, ERI2, ZNF789, HLF, SLC28A1, CFHR2, GBP7, PER3, RAPH1, NR1H4, MASP1, TRPM7, DOP1A, PLSCR4, HOOK1, NOAZFP, SEC24B, F9, CTSO, ACSM2B, MTRF1,
NEK3, MAGOH2P, ORMDL1, ACOX2, F13B, CYP39A1, NKTR, CCDC39, MREG, SLC17A2, ADH1B, ACCS, ABCA6, ABCG2, TTC17, VPS54, DMGDH, NBPF8, DMTF1, PDE3B, ZNF833P, SLC22A3, PLIN5, CDO1, CMTR2,
SLC2A2, UPB1, RAPGEF4, TTC19, AP1AR, GSTA7P, PRKAA1, ZNF514, CYP2J2, KLF9, SLC17A3, CH507-9B2.9, UGP2, PANK1, GOLGA2P5, PPID, MAP3K2, CTC-281F24.3, DCAF8, ARHGEF26, BHMT2, ALDH5A1, FOLH1, HAO1, EPM2AIP1

Transcription factor: NR2C1 (nuclear receptor subfamily 2 group C member 1)
